Organism: Drosophila melanogaster
Source: FlyBase phenotype annotations (phenotypic class, or the anatomical structure affected)

Genes whose perturbation gives this phenotype (1):
- LanA (Laminin A): LanA<9-32> (embryonic stage) PMID:7781902

Phenotype: muscle cell of abdominal 4 ventral oblique muscle 6
Any muscle cell (FBbt:00005074) that is part of some abdominal 4 ventral oblique muscle 6 (FBbt:00058609).
Identifier: FBbt:00000797
Synonyms: A4 VO6 cell
Parent terms: is a muscle cell of ventral oblique muscle 6; is a abdominal 4 ventral oblique muscle cell; part of abdominal 4 ventral oblique muscle 6
